Gene set: cdk1
Species: Homo sapiens
Database: Harmonizome dataset GeneRIF Biological Term Annotations
Description: cyclin-dependent kinase 1. The protein encoded by this gene is a member of the Ser/Thr protein kinase family. This protein is a catalytic subunit of the highly conserved protein kinase complex known as M-phase promoting factor (MPF), which is essential for G1/S and G2/M phase transitions of eukaryotic cell cycle. Mitotic cyclins stably associate with this protein and function as regulatory subunits. The kinase activity of this protein is controlled by cyclin accumulation and destruction through the cell cycle. The phosphorylation and dephosphorylation of this protein also play important regulatory roles in cell cycle control. Alternatively spliced transcript variants encoding different isoforms have been found for this gene. [provided by RefSeq, Mar 2009] (NCBI Entrez Gene Database, 983)
Set type: biological term
Association: gene-biological term associations from literature-supported statements describing functions of genes
Measurement: association by literature curation

Genes (99):
CDC14A, KIF20A, CDC25A, BTG2, NDEL1, KIF2C, CDC25C, EIF3A, HIF1A, DTL, NEDD1, CCND3, LIN9, RALBP1, SEPTIN9, MAP2K1, CASP7, MCM4, CDKN1B, MYBL2, CDH1, CDC6, PLK1, AURKB, ESR2,
WWC1, CDKN1A, CCNB1, TUBB, BRCA1, TP53, OGT, PARP1, PRC1, CDC25B, GTF2H1, RARG, PPP4C, CDK4, INCENP, CUEDC2, AKAP8L, PPP2R5D, NDC80, FBXO5, RACGAP1, CCL21, CCNA2, MYH9, PCNA,
CCR7, FCP1, UCHL1, BCL2, FLNA, MAPK1, PFKFB3, HSP90AA1, TUBG1, TMPO, CDK1, CHEK1, PIN1, APC, IL24, MDC1, NUSAP1, MCM2, RPN2, BMP4, CLASP2, ESPL1, AURKA, EZH2, CEP63,
ECT2, NUMA1, CCNA1, KPNA2, WEE1, CDK2, BUB1, MYC, RHOA, PITPNM1, RPS3, STIL, GADD45A, MKI67, BTRC, FOXO1, MCM3, CEP152, CDK5, EIF4G2, ELAVL1, KIF11, SP1, GAS2L3
